Organism: Rattus norvegicus
Source: Rat Genome Database disease ontology annotations
Evidence codes: ISO sequence orthology

Genes annotated directly (2):
- App (amyloid beta precursor protein): ISO from CTD PMID:35247505
- Il1rn (interleukin 1 receptor antagonist): ISO PMID:9152064

Further genes annotated to more specific terms (9):
- Pomc (proopiomelanocortin)
- Col4a1 (collagen type IV alpha 1 chain)
- Abcc6 (ATP binding cassette subfamily C member 6)
- Robo1 (roundabout guidance receptor 1)
- F10 (coagulation factor X)
- Kat6b (lysine acetyltransferase 6B)
- Setd5 (SET domain containing 5)
- Znf408 (zinc finger protein 408)
- Col2a1 (collagen type II alpha 1 chain)

Disease: Eye Manifestations
Ocular disorders attendant upon non-ocular disease or injury.
Identifier: DOID:9001020
Synonyms: Eye Manifestation
Parent terms: is a eye disease; is a Signs and Symptoms
Child terms with annotated genes: NEUROOCULORENAL SYNDROME (1); Eye Pain (1); Eye Hemorrhage (7)
